Organism: Homo sapiens
Source: TFLink, small- and large-scale evidence

Targets (534):
RFX1 GPAM RASGRF2 SPG21 GID4 GPRASP3 FAH PPP1R14A INHA SLC8A2 ZNF146 RAD9A NAB2 XKR9 NCOR2 LACTB2 NTHL1 SYN3 CAMK2D RAB18 LGALS8 CHM TSPOAP1 UROD NAA40
COLGALT2 ZNF790 FAHD1 TSR3 ACTMAP PTTG1IP COMMD9 TBX6 ZNF580 CIC AP5Z1 ALG1 CUTA VPS11 MFF LIMS1 SMAD6 AMDHD2 NAPA SPOP LAMTOR3 NOC4L PNRC1 MFSD11 SP8
IFNAR1 CENPU GNA15 ZNF391 MAP2K3 ARRB2 SLC33A1 OGT HNRNPH2 GNS RRAGB FN3KRP SIRAL1 ZNF440 FNIP1 ATG3 TUBA1A MECOM SAMD13 LIN54 APOM SLC36A4 HOXB5 SP7 SARS2
MS4A18 JPH2 BAG6 DHX30 POGLUT1 NFIB TMEM248 PLD3 CCDC187 SCN9A LBR HOXC13 GBE1 PDE8A ZCCHC24 CAPG FRMD4A VEGFA PXK GRIK1 MEIS1 PIGQ PCGF1 FAF1 CNGB1
DPF1 HMBOX1 MED28 MAFG UBE2B PLXDC1 WDR81 CPLX1 VMA12 SELPLG SLC38A5 KCNN4 DIS3 CMIP GAL3ST4 AVPR2 PFKFB3 FMNL1 SPSB1 PPT1 TSC2 ZBTB18 PCDH1 LGR6 DCPH1
NAGPA KLHDC9 KIRREL2 AHCYL2 SYT12 MAP3K12 HEXA SLC16A5 USP9X IK GLA WASHC2A C11orf68 FBXO31 SLC36A1 SPATS2L PTCH1 PEPD RNF220 CARD10 HMGB1 SKAP2 ATP6V1H CCDC66 CALN1
STAT6 SLC25A12 HERC3 ESPNL LAT2 ANKRD12 SNRPA SIRT6 INTS9 ESYT2 KCNH2 STARD4 CTSA OCA2 RUFY2 DHX35 ANKRD10 NFIX IGHMBP2 IGF2R PPM1H UNC13A IKBKE TSKU RPRD1A
GNPDA1 ANKMY1 GAB1 GALC SORT1 MYL4 TTI2 GPATCH3 GBA1 CCN1 CTSD ATP6V0B CALY TLE3 NFKB1 RPL26 BCORL1 NFE2L1 TLE2 SLC35A5 OPN4 LMTK2 DRAP1 DVL2 TRMT1
MRPL30 ARFGEF2 AGFG1 KDM6A RETREG2 CEP162 ZNF19 IL2RB CPED1 SLC2A14 VPS33A ARHGEF15 BLK ANKRD11 LAMP1 TAL1 BAHCC1 GALNS SSC5D SMARCA2 NSMCE2 SPRED1 YJU2 FAM241B VOPP1
RAMP3 SLC49A4 CALB2 ZNF292 WASHC2C MTHFR FYN DNAJC13 ARHGDIA TMEM116 METAP1D PTBP1 MCOLN1 AKR7A2 EEF2 LCK NOD2 EFNA1 TMEM131 SOX5 ZNF546 SLC40A1 U2SURP SLC31A2 NSMAF
TFAP4 LMNA LRRC37A3 KCNIP2 TSC22D4 IMPDH2 RICTOR SMCR8 HCFC1R1 EFNA3 ATP6V1G1 PLA2G4C RBM19 TMEM165 LCNL1 SPTBN4 TRAPPC2L ETV4 ALDH3B2 CASC3 HNRNPU BCL7C BCL2 HSPBAP1 AGTRAP
MXI1 CSF1 RBFOX2 TOM1 SNX8 HDAC5 BCL11B LRRC37B NFKBIE ZFYVE26 CIMIP5 ZNF585B FGD2 SPNS1 CTCFL EPG5 EHMT1 E2F6 ATP1A3 NPEPL1 C19orf47 CASP8 FREM1 MBD5 BAZ2A
RCN1 GPR85 CBX8 MAP1LC3B PPP6R1 SHPK RNASEK-C17orf49 WASHC5 MFNG ADGRE5 SCRG1 RPAP3 VPS26A FOXS1 KLHL32 SCN5A ANP32E ABHD10 NRSN2 ATP8A2 RRAGC GNAQ ARHGAP28 ATPAF2 RCAN1
ATP7A SOCS5 AXL TOP3A NEURL2 ZBTB35 NUP188 BBX DOLK KDM4C NR2F6 ZNF565 PAFAH1B3 CDK4 NEMP1 TMEM74B PHF19 USP28 ISLR2 CPEB4 BAX ATP6V0D1 CLN3 PAQR9 DIXDC1
ZNF581 HECTD3 RAD52 ZNF345 MRPL1 WDR25 CDKL3 CXCL2 PLK5 ISLR FDX2 MSH5 GCDH CDC42EP4 AFF4 PAX6 MAP3K13 PHF21A TPM4 DDX51 STX4 CDKN2C APOLD1 GTF2A1 DEF8
BCL7A RIMOC1 SRFBP1 OSBPL2 BBC3 IFITM1 FGD3 MARCHF8 RMND1 SLC38A7 LIN28A TEX10 ARHGAP6 SUMF1 ADARB1 MITD1 ZZZ3 MEIS2 MBOAT7 NDUFA2 SGCA H2AC25 FCHSD2 SPPL3 RCBTB1
HAGH WWP2 UBTF DNAJC8 GATB ERAP1 GLMP HBP1 KLHL12 KLKB1 WBP2 GOLIM4 CTNS CLCN7 ZNF507 ARHGEF1 GIT2 FZD9 ALDH5A1 SIRT1 SRSF2 NPTN CABIN1 ERC1 FCMR
FLNA DMTN VPS41 MAX ADRM1 CLCN6 SELENON EGR2 LAMTOR1 SLC66A1 VANGL1 GAA VAC14 DENND1C ATP6AP1 TMCO6 DLL3 ZNF260 ACSM1 KAT5 ADD3 BLOC1S1 HPS1 ADRA1A ARHGAP12
TCP10L ITGA7 GUSB PRKCE RTN2 TPP1 GRN DAZAP1 DNAJC14 RPUSD4 ARL8B COMMD4 TSHZ2 SBNO2 POLR1A OFCC1 CEP85L FNDC3A HSPBP1 MMP1 GABARAP DDA1 ATG14 BRSK1 OBSL1
ADCK1 POLDIP2 ARAP1 USF2 AKR1C3 ARAP3 GET4 RNASEK ATP6V1C1 SLC44A1 MFSD1 SH2D6 SRP54 STRN ATP6V0C TMCC2 CNOT2 GET3 ALDH1A2 ARSA CCDC171 CD5 RGCC GRAMD1A RAB5B
CSNK2B VPS50 RANBP1 USP31 BMF SLC35B2 FRAT1 SMAP2 NUDCD3 SLC6A6 TUBA1C COLEC11 RAB7B GNPTG ERP29 NSD2 GUK1 ATP11A ILF3 MAD2L1BP PRSS8 LMTK3 CLEC2B UVRAG SH2D3A
CNPPD1 QTRT1 ARHGEF17 GDF15 CLCN3 CHD4 MAGEC3 UBE2Q1 DNAJC11

Transcription factor: ZNF410 (zinc finger protein 410)
